vacuolar proton-transporting V-type ATPase complex assembly
Rattus norvegicus, Gene Ontology annotations

The aggregation, arrangement and bonding together of a vacuolar proton-transporting V-type ATPase complex, proton-transporting two-sector ATPase complex that couples ATP hydrolysis to the transport of protons across the vacuolar membrane.

Identifier: GO:0070072
Parent terms: is a proton-transporting V-type ATPase complex assembly
Aspect: biological process
Evidence codes: IBA biological aspect of ancestor; IEA electronic annotation; ISO sequence orthology

Genes annotated directly (8):
- Aldob (aldolase, fructose-bisphosphate B): involved in, ISO
- Atp6v1b1 (ATPase H+ transporting V1 subunit B1): involved in, IEA; ISO
- Dmxl1 (Dmx-like 1): involved in, IBA
- Dmxl2 (Dmx-like 2): involved in, IBA
- Tm9sf4 (transmembrane 9 superfamily member 4): involved in, ISO
- Vma12 (vacuolar ATPase assembly factor VMA12): involved in, IEA
- Vma21 (vacuolar ATPase assembly factor VMA21): involved in, IEA; IBA; ISO
- Vma22 (vacuolar ATPase assembly factor VMA22): involved in, IEA
